cellular response to BMP stimulus (GO:0071773)
Homo sapiens, miEAA, GO Annotations indirect mature

microRNAs (475):
hsa-miR-4485-5p, hsa-miR-1277-5p, hsa-miR-302e, hsa-miR-24-3p, hsa-miR-34a-3p, hsa-miR-6791-5p, hsa-miR-8089, hsa-miR-423-5p, hsa-miR-146b-5p, hsa-miR-7153-5p, hsa-miR-6733-5p, hsa-miR-573, hsa-miR-4716-5p, hsa-miR-933, hsa-miR-320b, hsa-miR-1273h-5p, hsa-miR-19b-3p, hsa-miR-128-3p, hsa-miR-125b-1-3p, hsa-miR-548f-5p, hsa-miR-519d-3p, hsa-miR-106a-5p, hsa-miR-4664-5p, hsa-miR-3920, hsa-miR-7157-5p,
hsa-miR-6756-5p, hsa-miR-26b-5p, hsa-miR-6873-3p, hsa-miR-301a-3p, hsa-miR-34a-5p, hsa-miR-130b-3p, hsa-miR-296-5p, hsa-miR-206, hsa-miR-4651, hsa-miR-3616-5p, hsa-miR-4751, hsa-miR-890, hsa-miR-8055, hsa-miR-8076, hsa-miR-6822-5p, hsa-miR-6883-5p, hsa-miR-5004-3p, hsa-miR-3615, hsa-miR-30a-3p, hsa-miR-6884-5p, hsa-miR-183-5p, hsa-miR-519d-5p, hsa-miR-574-3p, hsa-miR-4262, hsa-miR-363-3p,
hsa-miR-4703-5p, hsa-miR-631, hsa-miR-4768-3p, hsa-miR-193b-5p, hsa-miR-342-5p, hsa-miR-4514, hsa-miR-1297, hsa-miR-6780a-5p, hsa-miR-3910, hsa-miR-1304-3p, hsa-miR-4778-5p, hsa-miR-548ah-5p, hsa-miR-302c-5p, hsa-miR-548at-5p, hsa-miR-4668-3p, hsa-miR-129-5p, hsa-miR-7155-5p, hsa-miR-6832-3p, hsa-miR-3689d, hsa-miR-320a-3p, hsa-miR-3170, hsa-miR-4697-5p, hsa-miR-520c-3p, hsa-miR-338-3p, hsa-miR-504-5p,
hsa-miR-144-5p, hsa-miR-506-3p, hsa-miR-4463, hsa-miR-1972, hsa-miR-450b-3p, hsa-miR-583, hsa-miR-6808-5p, hsa-miR-548t-5p, hsa-miR-93-5p, hsa-miR-373-3p, hsa-miR-4693-5p, hsa-miR-7975, hsa-miR-519e-5p, hsa-miR-3942-5p, hsa-miR-330-5p, hsa-miR-186-5p, hsa-miR-455-3p, hsa-miR-499a-3p, hsa-miR-449a, hsa-miR-1264, hsa-miR-149-3p, hsa-miR-141-3p, hsa-miR-4478, hsa-miR-9500, hsa-miR-6731-3p,
hsa-miR-4310, hsa-miR-520a-3p, hsa-miR-1247-5p, hsa-miR-1285-3p, hsa-miR-302d-5p, hsa-miR-92a-3p, hsa-miR-513a-5p, hsa-miR-5701, hsa-miR-195-5p, hsa-miR-6736-3p, hsa-miR-612, hsa-miR-139-3p, hsa-miR-6750-5p, hsa-miR-551b-5p, hsa-miR-365a-3p, hsa-miR-10b-5p, hsa-miR-520d-3p, hsa-miR-550b-3p, hsa-miR-499b-3p, hsa-miR-222-3p, hsa-miR-1343-3p, hsa-miR-6739-5p, hsa-miR-766-5p, hsa-miR-7160-5p, hsa-miR-15a-5p,
hsa-miR-20b-5p, hsa-miR-4722-3p, hsa-miR-23a-5p, hsa-miR-3689b-3p, hsa-miR-542-3p, hsa-miR-561-3p, hsa-miR-3929, hsa-let-7i-5p, hsa-miR-6848-5p, hsa-miR-1468-3p, hsa-miR-181d-5p, hsa-miR-101-3p, hsa-miR-4311, hsa-miR-454-3p, hsa-miR-656-3p, hsa-miR-6715b-3p, hsa-miR-548x-5p, hsa-miR-511-3p, hsa-miR-30c-2-3p, hsa-miR-20a-5p, hsa-miR-4731-5p, hsa-miR-6833-3p, hsa-miR-5695, hsa-miR-100-3p, hsa-miR-338-5p,
hsa-miR-520e-3p, hsa-miR-137-3p, hsa-miR-27a-3p, hsa-miR-3175, hsa-miR-580-3p, hsa-miR-524-5p, hsa-miR-125b-5p, hsa-miR-452-5p, hsa-miR-3609, hsa-miR-19a-3p, hsa-miR-4528, hsa-miR-1253, hsa-miR-3133, hsa-miR-1323, hsa-miR-619-5p, hsa-miR-302d-3p, hsa-miR-6756-3p, hsa-miR-4762-3p, hsa-miR-362-3p, hsa-miR-6838-5p, hsa-miR-616-3p, hsa-miR-5187-3p, hsa-miR-484, hsa-miR-5691, hsa-miR-378g,
hsa-miR-578, hsa-miR-7847-3p, hsa-miR-200a-3p, hsa-miR-16-5p, hsa-miR-5584-5p, hsa-miR-548l, hsa-miR-490-5p, hsa-miR-570-5p, hsa-miR-32-5p, hsa-miR-6878-5p, hsa-miR-23b-5p, hsa-miR-5196-3p, hsa-miR-4772-3p, hsa-miR-25-3p, hsa-miR-128-1-5p, hsa-miR-3689a-3p, hsa-miR-4465, hsa-miR-6799-5p, hsa-miR-1827, hsa-miR-582-3p, hsa-miR-3714, hsa-miR-384, hsa-miR-181c-5p, hsa-miR-638, hsa-miR-6779-5p,
hsa-miR-497-5p, hsa-miR-3187-5p, hsa-miR-592, hsa-miR-135a-5p, hsa-miR-6727-3p, hsa-miR-342-3p, hsa-miR-199a-5p, hsa-miR-371b-5p, hsa-miR-6763-5p, hsa-miR-8485, hsa-miR-4753-5p, hsa-let-7a-5p, hsa-miR-660-3p, hsa-miR-515-5p, hsa-miR-5197-3p, hsa-miR-520b-3p, hsa-miR-1260b, hsa-miR-6513-3p, hsa-miR-4680-3p, hsa-miR-6860, hsa-miR-6877-5p, hsa-miR-145-5p, hsa-miR-5787, hsa-miR-3924, hsa-miR-3150a-3p,
hsa-miR-140-5p, hsa-miR-4755-5p, hsa-miR-5571-3p, hsa-miR-495-3p, hsa-miR-26a-5p, hsa-miR-127-3p, hsa-miR-6805-3p, hsa-miR-4292, hsa-miR-1281, hsa-miR-6770-5p, hsa-miR-6792-3p, hsa-miR-181b-5p, hsa-miR-101-5p, hsa-miR-6785-5p, hsa-miR-154-5p, hsa-miR-302a-3p, hsa-miR-6788-5p, hsa-miR-21-5p, hsa-miR-5004-5p, hsa-miR-6825-5p, hsa-miR-627-3p, hsa-miR-31-5p, hsa-miR-138-5p, hsa-miR-1237-5p, hsa-miR-128-2-5p,
hsa-miR-4279, hsa-miR-485-5p, hsa-miR-204-5p, hsa-miR-126-5p, hsa-miR-4799-5p, hsa-miR-503-5p, hsa-miR-22-3p, hsa-miR-665, hsa-miR-6086, hsa-miR-548n, hsa-miR-576-5p, hsa-miR-3192-3p, hsa-miR-181a-5p, hsa-miR-3153, hsa-miR-4795-3p, hsa-miR-7110-3p, hsa-miR-4676-3p, hsa-miR-367-3p, hsa-miR-548g-5p, hsa-miR-17-5p, hsa-miR-6867-5p, hsa-miR-6783-3p, hsa-miR-376c-3p, hsa-miR-4524b-5p, hsa-miR-4783-5p,
hsa-miR-4793-5p, hsa-miR-4684-5p, hsa-miR-130a-3p, hsa-miR-211-5p, hsa-miR-30c-5p, hsa-miR-6742-3p, hsa-miR-744-5p, hsa-miR-192-5p, hsa-miR-30d-5p, hsa-miR-483-3p, hsa-miR-510-3p, hsa-miR-3127-3p, hsa-miR-4742-3p, hsa-miR-526b-3p, hsa-miR-377-5p, hsa-miR-301b-3p, hsa-miR-606, hsa-miR-6506-5p, hsa-let-7b-5p, hsa-miR-637, hsa-miR-4692, hsa-miR-27b-3p, hsa-miR-4524a-5p, hsa-miR-197-3p, hsa-miR-6737-5p,
hsa-miR-30c-1-3p, hsa-miR-30b-3p, hsa-miR-335-5p, hsa-miR-6855-5p, hsa-miR-6134, hsa-miR-7109-3p, hsa-miR-7106-5p, hsa-miR-4486, hsa-miR-146a-5p, hsa-miR-7977, hsa-miR-574-5p, hsa-miR-3194-3p, hsa-miR-5582-3p, hsa-miR-6852-5p, hsa-miR-4700-5p, hsa-miR-6816-3p, hsa-miR-1247-3p, hsa-miR-4728-5p, hsa-miR-4668-5p, hsa-miR-302b-5p, hsa-miR-4427, hsa-miR-6880-5p, hsa-miR-34c-5p, hsa-miR-4295, hsa-miR-4671-3p,
hsa-miR-548ba, hsa-miR-372-3p, hsa-miR-1207-3p, hsa-miR-4272, hsa-miR-6819-5p, hsa-miR-4650-5p, hsa-miR-1976, hsa-miR-4521, hsa-miR-6809-5p, hsa-miR-6080, hsa-miR-6846-5p, hsa-miR-623, hsa-miR-449b-5p, hsa-miR-4722-5p, hsa-miR-125a-5p, hsa-miR-4713-3p, hsa-miR-1197, hsa-miR-182-5p, hsa-miR-505-3p, hsa-miR-5585-3p, hsa-miR-888-5p, hsa-miR-328-3p, hsa-miR-329-3p, hsa-miR-93-3p, hsa-miR-4649-3p,
hsa-miR-135b-5p, hsa-miR-6802-3p, hsa-miR-421, hsa-miR-373-5p, hsa-miR-223-5p, hsa-miR-433-3p, hsa-miR-646, hsa-miR-505-5p, hsa-miR-892c-3p, hsa-miR-124-3p, hsa-miR-1-3p, hsa-miR-548ag, hsa-miR-302f, hsa-miR-6747-5p, hsa-miR-1237-3p, hsa-miR-7-5p, hsa-miR-30a-5p, hsa-miR-4667-5p, hsa-miR-6787-3p, hsa-miR-628-3p, hsa-miR-939-5p, hsa-miR-1276, hsa-miR-4768-5p, hsa-miR-431-5p, hsa-miR-27a-5p,
hsa-miR-424-5p, hsa-miR-3666, hsa-miR-95-5p, hsa-miR-548o-3p, hsa-miR-1224-5p, hsa-miR-608, hsa-miR-205-5p, hsa-miR-616-5p, hsa-miR-6870-3p, hsa-miR-3661, hsa-miR-6773-5p, hsa-miR-4638-3p, hsa-miR-153-3p, hsa-miR-103a-2-5p, hsa-miR-6791-3p, hsa-miR-887-5p, hsa-miR-548c-3p, hsa-miR-4505, hsa-miR-548az-5p, hsa-miR-105-5p, hsa-miR-4705, hsa-miR-3689c, hsa-miR-23b-3p, hsa-miR-4690-5p, hsa-miR-136-5p,
hsa-miR-155-5p, hsa-miR-6747-3p, hsa-miR-4284, hsa-miR-548ai, hsa-miR-6800-3p, hsa-miR-193b-3p, hsa-miR-5088-3p, hsa-miR-5011-5p, hsa-miR-106b-5p, hsa-miR-4691-5p, hsa-miR-543, hsa-miR-190a-3p, hsa-miR-29a-5p, hsa-miR-15b-5p, hsa-miR-6829-3p, hsa-miR-100-5p, hsa-miR-221-5p, hsa-miR-203a-3p, hsa-miR-302b-3p, hsa-miR-940, hsa-miR-302c-3p, hsa-miR-4263, hsa-miR-5692a, hsa-miR-6812-5p, hsa-miR-2278,
hsa-miR-6072, hsa-miR-6715a-3p, hsa-miR-215-5p, hsa-miR-765, hsa-miR-519b-3p, hsa-miR-519c-3p, hsa-miR-106b-3p, hsa-miR-6884-3p, hsa-miR-653-5p, hsa-miR-8062, hsa-miR-548au-3p, hsa-miR-326, hsa-miR-6891-3p, hsa-miR-9-3p, hsa-miR-6766-5p, hsa-miR-34b-3p, hsa-miR-18a-5p, hsa-miR-374b-3p, hsa-miR-148a-3p, hsa-miR-769-3p, hsa-miR-5189-5p, hsa-miR-302a-5p, hsa-miR-148b-3p, hsa-miR-885-3p, hsa-miR-519a-3p,
hsa-miR-4488, hsa-miR-10a-5p, hsa-miR-552-5p, hsa-miR-5006-3p, hsa-miR-8080, hsa-miR-30b-5p, hsa-miR-4695-3p, hsa-miR-670-3p, hsa-miR-218-5p, hsa-miR-34c-3p, hsa-miR-6724-5p, hsa-miR-942-5p, hsa-miR-3140-3p, hsa-miR-6890-3p, hsa-miR-224-5p, hsa-miR-144-3p, hsa-miR-103a-3p, hsa-miR-548aj-5p, hsa-miR-548aw, hsa-miR-6851-5p, hsa-miR-1343-5p, hsa-miR-92b-3p, hsa-miR-450a-1-3p, hsa-miR-6817-3p, hsa-miR-6893-5p
